VMRC-RCW
Homo sapiens, Harmonizome dataset COSMIC Cell Line Gene CNV Profiles

A immortal human kidney-derived cell line cell that has the characteristics: Human renal cell carcinoma cell line. TKG0447(Deposited from Tohoku Univ.). (Cell Line Ontology, CLO_0050893)

Set type: cell line
Association: gene-cell line associations by copy number variation of gene across cell lines
Measurement: copy number variation by microarray

High copy number (2):
- CAPZA2 (capping actin protein of muscle Z-line subunit alpha 2)
- MET (MET proto-oncogene, receptor tyrosine kinase)

Low copy number (1):
- GPC6 (glypican 6)
